Disease: pheochromocytoma
Species: Drosophila melanogaster
Database: Alliance of Genome Resources disease annotations
Description: An endocrine organ benign neoplasm that arises within the adrenal medulla, releasing epinephrines and norepinephrines hormones that cause either episodic or persistent high blood pressure.
Identifier: DOID:0050771
Synonyms: phaeochromocytoma; pheochromocytomas
Parent terms: is a endocrine organ benign neoplasm
Child terms with annotated genes: paraganglioma (15)
Evidence codes: IEA electronic annotation

Associated genes (9):
- dap (dacapo): implicated via orthology, IEA based on Cdkn1b (Rno)
- Nrg (Neuroglian): marker via orthology, IEA based on L1CAM (Hsa)
- Ret (Ret oncogene): implicated via orthology, IEA based on RET (Hsa), Ret (Mmu) | marker via orthology, IEA based on Ret (Rno)
- scu (scully): implicated via orthology, IEA based on HSD17B10 (Hsa)
- SdhA (Succinate dehydrogenase, subunit A (flavoprotein)): implicated via orthology, IEA based on SDH1 (Sce)
- Sdhaf3 (Succinate dehydrogenase assembly factor 3): implicated via orthology, IEA based on SDH7 (Sce)
- SdhB (Succinate dehydrogenase, subunit B (iron-sulfur)): implicated via orthology, IEA based on SDHB (Hsa)
- SdhBL (Succinate dehydrogenase, subunit B (iron-sulfur)-like): implicated via orthology, IEA based on SDHB (Hsa)
- Vhl (von Hippel-Lindau): implicated via orthology, IEA based on VHL (Hsa)

Further genes annotated to more specific terms (10):
SdhAL, CG14757, SdhD, CG18418, CG7514, CG1907, SdhCL, SdhC, CG5214, CG12895
